GO term: hippo signaling
Species: Xenopus tropicalis
Database: Gene Ontology annotations
Description: An intracellular signaling cascade that starts with the activation of hippo (STK4/MST1 and STK3/MST2 in mammals and hpo kinase in Drosophila). Hippo then phosphorylates LATS1/2, which in turn phosphoylates the transcriptional co-activator YAP1 (yki in Drosophila), leading to its cytosolic retention and/or degradation.
Identifier: GO:0035329
Synonyms: hippo signal transduction; hippo signaling pathway
Parent terms: is a intracellular signal transduction
Aspect: biological process
Evidence codes: IBA biological aspect of ancestor; IEA electronic annotation; ISS sequence or structural similarity

Genes annotated directly (1):
- stk4 (serine/threonine kinase 4): acts upstream of or within, ISS

Genes annotated directly: acts upstream of or within, IEA | involved in, IBA (5):
- tead2 (TEA domain transcription factor 2)
- lats1 (large tumor suppressor kinase 1)
- lats2 (large tumor suppressor kinase 2)
- sav1 (salvador family WW domain containing protein 1)
- tead1 (TEA domain family member 1 (SV40 transcriptional enhancer factor))

Genes annotated directly: involved in, IBA (8):
amotl2, aga, mob1a, amot, wwtr1, mob1b, yap1, amotl1
